CEFOXITIN SODIUM
Homo sapiens, DGIdb

Targets (8):
- ABCC2 (ATP binding cassette subfamily C member 2): DTC
- ABCC3 (ATP binding cassette subfamily C member 3): DTC
- ABCC4 (ATP binding cassette subfamily C member 4 (PEL blood group)): DTC
- BAZ2B (bromodomain adjacent to zinc finger domain 2B): DTC
- GLS (glutaminase): DTC
- KDM4A (lysine demethylase 4A): DTC
- KDM4E (lysine demethylase 4E): DTC
- POLB (DNA polymerase beta): DTC
